# erp44

Organism: Homo sapiens
Source: Harmonizome dataset GeneRIF Biological Term Annotations
Set type: biological term
Association: gene-biological term associations from literature-supported statements describing functions of genes
Measurement: association by literature curation

endoplasmic reticulum protein 44.  (NCBI Entrez Gene Database, 23071)

Genes (10):
- SUMF1 (sulfatase modifying factor 1)
- SLC6A4 (solute carrier family 6 member 4)
- ERO1A (endoplasmic reticulum oxidoreductase 1 alpha)
- PRDX4 (peroxiredoxin 4)
- PDIA2 (protein disulfide isomerase family A member 2)
- LMAN1 (lectin, mannose binding 1)
- LMAN1L (lectin, mannose binding 1 like)
- ERP44 (endoplasmic reticulum protein 44)
- HSPA5 (heat shock protein family A (Hsp70) member 5)
- ERO1B (endoplasmic reticulum oxidoreductase 1 beta)
